# mRNA 3'-UTR AU-rich region binding

Organism: Rattus norvegicus
Source: Gene Ontology annotations
Aspect: molecular function
Evidence codes: IBA biological aspect of ancestor; IDA direct assay; IEA electronic annotation; IMP mutant phenotype; ISO sequence orthology; ISS sequence or structural similarity

Binding to a region containing frequent adenine and uridine bases within the 3' untranslated region of a mRNA molecule or in pre-mRNA intron. The ARE-binding element consensus is UUAUUUAUU. ARE-binding proteins control the stability and/or translation of mRNAs.

Genes annotated directly (10):
- Dhx36 (DEAH-box helicase 36): enables, ISS; IEA; ISO
- Elavl1 (ELAV like RNA binding protein 1): enables, ISS; IBA; IEA; ISO
- Elavl2 (ELAV like RNA binding protein 2): enables, IBA
- Elavl4 (ELAV like RNA binding protein 4): enables, ISS; IBA; ISO
- Hnrnpd (heterogeneous nuclear ribonucleoprotein D): enables, IDA PMID:16113063
- Nudt21 (nudix hydrolase 21): enables, ISS; IBA; ISO
- Zc3h12a (zinc finger CCCH type containing 12A): enables, ISS; IEA; ISO
- Zfp36 (zinc finger protein 36): enables, ISS; IBA; ISO
- Zfp36l1 (zinc finger protein 36, C3H type-like 1): enables, IMP PMID:10751406; IDA PMID:12748283; ISS; IBA; 2 more
- Zfp36l3 (zinc finger protein 36, C3H type-like 3): enables, IBA

Genes annotated directly: enables, IEA; ISO (7):
- Cpsf1 (cleavage and polyadenylation specific factor 1)
- Tial1 (Tia1 cytotoxic granule-associated RNA binding protein-like 1)
- Exosc4 (exosome component 4)
- Mex3d (mex-3 RNA binding family member D)
- Tia1 (TIA1 cytotoxic granule-associated RNA binding protein)
- Hnrnpa0 (heterogeneous nuclear ribonucleoprotein A0)
- Rbms3 (RNA binding motif, single stranded interacting protein 3)

Genes annotated directly: enables, IBA; IEA; ISO (4):
Zfp36l2, Exosc9, Elavl3, Exosc8

Genes annotated directly: enables, ISO (6):
Cpeb2 Ago2 Apobec1 Cpeb3 Arid5a Rbm24

Genes annotated directly: enables, ISS; ISO (4):
- Cpeb1 (cytoplasmic polyadenylation element binding protein 1)
- Ilf3 (interleukin enhancer binding factor 3)
- Fxr1 (FMR1 autosomal homolog 1)
- Khsrp (KH-type splicing regulatory protein)

Identifier: GO:0035925
Synonyms: adenylate/uridylate-rich element binding; mRNA 3'-UTR adenylate/uridylate-rich element binding
Parent terms: is a mRNA 3'-UTR binding
